delayed intestine development
Mus musculus, Mouse Genome Informatics, Mammalian Phenotype annotations of single-gene genotypes

slowed progression to a structurally mature intestine

Identifier: MP:0000478
Synonyms: developmental retardation of the intestine
Parent terms: is a abnormal intestine development

Genes whose perturbation gives this phenotype (5):
- Igf2bp1 (insulin-like growth factor 2 mRNA binding protein 1): Igf2bp1<Gt(OST33739)Lex>/Igf2bp1<Gt(OST33739)Lex> PMID:15121863
- Pex5 (peroxisomal biogenesis factor 5): Pex5<tm1Baes>/Pex5<tm1Baes> PMID:9288097
- Foxl1 (forkhead box L1): Foxl1<tm1Khk>/Foxl1<tm1Khk> PMID:9203584
- Ercc5 (excision repair cross-complementing rodent repair deficiency, complementation group 5): Ercc5<tm1Shm>/Ercc5<tm1Shm> PMID:10022922
- Nkx2-3 (NK2 homeobox 3): Nkx2-3<tm1Rph>/Nkx2-3<tm1Rph> PMID:10926756
